Organism: Schizosaccharomyces pombe
Source: Gene Ontology annotations
Aspect: biological process
Evidence codes: IBA biological aspect of ancestor

Genes annotated directly (1):
- hem4 (uroporphyrinogen-III synthase Ups): involved in, IBA

GO term: uroporphyrinogen III biosynthetic process
The chemical reactions and pathways resulting in the formation of uroporphyrinogen III.
Identifier: GO:0006780
Synonyms: uroporphyrinogen III anabolism; uroporphyrinogen III biosynthesis; uroporphyrinogen III formation; uroporphyrinogen III synthesis
Parent terms: is a porphyrin-containing compound biosynthetic process; is a carboxylic acid biosynthetic process; is a uroporphyrinogen III metabolic process
